GO term: syntaxin-1 binding
Species: Danio rerio
Database: Gene Ontology annotations
Description: Binding to a syntaxin-1 SNAP receptor.
Identifier: GO:0017075
Parent terms: is a syntaxin binding
Aspect: molecular function
Evidence codes: IBA biological aspect of ancestor

Genes annotated directly (3):
- stxbp1a (syntaxin binding protein 1a): enables, IBA
- snap25a (synaptosome associated protein 25a): enables, IBA
- snap25b (synaptosome associated protein 25b): enables, IBA
